PTEN Hamartoma Tumor Tyndrome
Homo sapiens, miEAA, HMDD precursor

microRNAs (2):
hsa-mir-19a hsa-mir-21
